# NAD+ biosynthetic process

Organism: Macaca mulatta
Source: Gene Ontology annotations
Aspect: biological process
Evidence codes: IBA biological aspect of ancestor; IEA electronic annotation

The chemical reactions and pathways resulting in the formation of nicotinamide adenine dinucleotide (NAD+), a coenzyme that interconverts with its reduced form, NADH, in many redox and catabolic reactions. NAD+ is derived from various sources including vitamin B3.

Genes annotated directly (2):
- NAMPT (nicotinamide phosphoribosyltransferase): involved in, IEA; IBA
- QPRT (quinolinate phosphoribosyltransferase): involved in, IBA; IEA

Genes annotated directly: involved in, IEA (9):
- NAPRT (nicotinate phosphoribosyltransferase)
- NADSYN1 (NAD synthetase 1)
- KYNU (kynureninase)
- KMO (kynurenine 3-monooxygenase)
- NMNAT3 (nicotinamide nucleotide adenylyltransferase 3)
- ASPDH (aspartate dehydrogenase domain containing)
- NMNAT2 (nicotinamide nucleotide adenylyltransferase 2)
- HAAO (3-hydroxyanthranilate 3,4-dioxygenase)
- NMNAT1 (nicotinamide nucleotide adenylyltransferase 1)

Further genes annotated to more specific terms (4):
- AFMID (arylformamidase)
- F7H566
- NMRK2 (nicotinamide riboside kinase 2)
- PNP (purine nucleoside phosphorylase)

Identifier: GO:0009435
Synonyms: NAD (oxidized) biosynthesis; NAD (oxidized) biosynthetic process; NAD (reduced) biosynthesis; NAD (reduced) biosynthetic process; NAD anabolism; NAD biosynthesis
Parent terms: is a purine nucleotide biosynthetic process; is a nicotinamide nucleotide biosynthetic process; is a NAD+ metabolic process
Child terms with annotated genes: 'de novo' NAD+ biosynthetic process from L-tryptophan (3); NAD+ biosynthetic process via the salvage pathway (9); 'de novo' NAD+ biosynthetic process from L-aspartate (5)
